# PD121566

Organism: Homo sapiens
Source: Probes & Drugs

Targets (102):
- ABL1 (ABL proto-oncogene 1, non-receptor tyrosine kinase): biochemical pActivity 6.5
- ALK (ALK receptor tyrosine kinase): biochemical pActivity 6.4
- AURKA (aurora kinase A): biochemical pActivity 7.9
- AURKB (aurora kinase B): biochemical pActivity 8.0
- BLK (BLK proto-oncogene, Src family tyrosine kinase): biochemical pActivity 6.2
- BRSK1 (BR serine/threonine kinase 1): biochemical pActivity 5.4
- BTK (Bruton tyrosine kinase): biochemical pActivity 6.6
- CAMK2D (calcium/calmodulin dependent protein kinase II delta): biochemical pActivity 5.9
- CAMK2G (calcium/calmodulin dependent protein kinase II gamma): biochemical pActivity 5.7
- CDK1 (cyclin dependent kinase 1): biochemical pActivity 6.3
- CDK19 (cyclin dependent kinase 19): biochemical pActivity 7.3
- CDK2 (cyclin dependent kinase 2): biochemical pActivity 6.5
- CDK5 (cyclin dependent kinase 5): biochemical pActivity 6.4
- CHEK1 (checkpoint kinase 1): biochemical pActivity 5.5
- CHEK2 (checkpoint kinase 2): biochemical pActivity 6.4
- CLK2 (CDC like kinase 2): biochemical pActivity 6.0
- CLK4 (CDC like kinase 4): biochemical pActivity 6.5
- CSF1R (colony stimulating factor 1 receptor): biochemical pActivity 6.5
- CSNK1A1 (casein kinase 1 alpha 1): biochemical pActivity 6.2
- CSNK1D (casein kinase 1 delta): biochemical pActivity 6.6
- CSNK1G1 (casein kinase 1 gamma 1): biochemical pActivity 6.8
- CSNK1G2 (casein kinase 1 gamma 2): biochemical pActivity 7.1
- CSNK1G3 (casein kinase 1 gamma 3): biochemical pActivity 6.6
- CSNK2A1 (casein kinase 2 alpha 1): biochemical pActivity 7.1
- DAPK3 (death associated protein kinase 3): biochemical pActivity 6.8
- DYRK1A (dual specificity tyrosine phosphorylation regulated kinase 1A): biochemical pActivity 7.0
- DYRK3 (dual specificity tyrosine phosphorylation regulated kinase 3): biochemical pActivity 6.6
- DYRK4 (dual specificity tyrosine phosphorylation regulated kinase 4): biochemical pActivity 6.0
- EGFR (epidermal growth factor receptor): biochemical pActivity 6.7
- EPHA2 (EPH receptor A2): biochemical pActivity 6.5
- ERBB2 (erb-b2 receptor tyrosine kinase 2): biochemical pActivity 5.8
- ERBB4 (erb-b2 receptor tyrosine kinase 4): biochemical pActivity 6.4
- FER (FER tyrosine kinase): biochemical pActivity 8.0
- FES (FES proto-oncogene, tyrosine kinase): biochemical pActivity 8.0
- FGFR1 (fibroblast growth factor receptor 1): biochemical pActivity 6.4
- FGFR3 (fibroblast growth factor receptor 3): biochemical pActivity 6.3
- FLT1 (fms related receptor tyrosine kinase 1): biochemical pActivity 7.0
- FLT3 (fms related receptor tyrosine kinase 3): biochemical pActivity 6.6
- FRK (fyn related Src family tyrosine kinase): biochemical pActivity 7.2
- GSK3A (glycogen synthase kinase 3 alpha): biochemical pActivity 8.1
- GSK3B (glycogen synthase kinase 3 beta): biochemical pActivity 7.9
- HIPK2 (homeodomain interacting protein kinase 2): biochemical pActivity 7.2
- HIPK4 (homeodomain interacting protein kinase 4): biochemical pActivity 6.8
- IGF1R (insulin like growth factor 1 receptor): biochemical pActivity 6.8
- INSR (insulin receptor): biochemical pActivity 6.4
- IRAK1 (interleukin 1 receptor associated kinase 1): biochemical pActivity 6.6
- IRAK4 (interleukin 1 receptor associated kinase 4): biochemical pActivity 6.4
- ITK (IL2 inducible T cell kinase): biochemical pActivity 5.8
- JAK2 (Janus kinase 2): biochemical pActivity 7.5
- JAK3 (Janus kinase 3): biochemical pActivity 7.6
- KDR (kinase insert domain receptor): biochemical pActivity 6.3
- LCK (LCK proto-oncogene, Src family tyrosine kinase): biochemical pActivity 6.2
- MAP3K20 (mitogen-activated protein kinase kinase kinase 20): biochemical pActivity 5.4
- MAP4K2 (mitogen-activated protein kinase kinase kinase kinase 2): biochemical pActivity 7.7
- MAP4K4 (mitogen-activated protein kinase kinase kinase kinase 4): biochemical pActivity 6.7
- MAP4K5 (mitogen-activated protein kinase kinase kinase kinase 5): biochemical pActivity 6.2
- MAPK1 (mitogen-activated protein kinase 1): biochemical pActivity 5.3
- MAPK12 (mitogen-activated protein kinase 12): biochemical pActivity 6.8
- MAPK13 (mitogen-activated protein kinase 13): biochemical pActivity 6.4
- MAPK8 (mitogen-activated protein kinase 8): biochemical pActivity 7.6
- MAPK9 (mitogen-activated protein kinase 9): biochemical pActivity 8.4
- MAPKAPK2 (MAPK activated protein kinase 2): biochemical pActivity 5.5
- MARK3 (microtubule affinity regulating kinase 3): biochemical pActivity 6.0
- MATK (megakaryocyte-associated tyrosine kinase): biochemical pActivity 6.4
- MET (MET proto-oncogene, receptor tyrosine kinase): biochemical pActivity 6.4
- MINK1 (misshapen like kinase 1): biochemical pActivity 6.1
- MKNK2 (MAPK interacting serine/threonine kinase 2): biochemical pActivity 6.1
- NEK2 (NIMA related kinase 2): biochemical pActivity 5.6
- NEK4 (NIMA related kinase 4): biochemical pActivity 7.4
- NTRK3 (neurotrophic receptor tyrosine kinase 3): biochemical pActivity 5.9
- PAK4 (p21 (RAC1) activated kinase 4): biochemical pActivity 5.5
- PDPK1 (3-phosphoinositide dependent protein kinase 1): biochemical pActivity 6.8
- PIM1 (Pim-1 proto-oncogene, serine/threonine kinase): biochemical pActivity 6.4
- PIM2 (Pim-2 proto-oncogene, serine/threonine kinase): biochemical pActivity 6.5
- PIM3 (Pim-3 proto-oncogene, serine/threonine kinase): biochemical pActivity 7.5
- PKN2 (protein kinase N2): biochemical pActivity 5.9
- PLK1 (polo like kinase 1): biochemical pActivity 6.4
- PLK3 (polo like kinase 3): biochemical pActivity 7.3
- PLK4 (polo like kinase 4): biochemical pActivity 7.7
- PRKAA1 (protein kinase AMP-activated catalytic subunit alpha 1): biochemical pActivity 6.0
- PRKACA (protein kinase cAMP-activated catalytic subunit alpha): biochemical pActivity 5.7
- PRKCD (protein kinase C delta): biochemical pActivity 5.1
- PRKCG (protein kinase C gamma): biochemical pActivity 5.7
- PRKD2 (protein kinase D2): biochemical pActivity 6.9
- PRKD3 (protein kinase D3): biochemical pActivity 7.0
- PTK6 (protein tyrosine kinase 6): biochemical pActivity 6.1
- RET (ret proto-oncogene): biochemical pActivity 7.2
- ROCK1 (Rho associated coiled-coil containing protein kinase 1): biochemical pActivity 5.4
- ROCK2 (Rho associated coiled-coil containing protein kinase 2): biochemical pActivity 5.8
- ROS1 (ROS proto-oncogene 1, receptor tyrosine kinase): biochemical pActivity 7.2
- RPS6KA3 (ribosomal protein S6 kinase A3): biochemical pActivity 5.8
- RPS6KB1 (ribosomal protein S6 kinase B1): biochemical pActivity 5.5
- SGK2 (serum/glucocorticoid regulated kinase 2): biochemical pActivity 6.1
- SLK (STE20 like kinase): biochemical pActivity 6.9
- SRC (SRC proto-oncogene, non-receptor tyrosine kinase): biochemical pActivity 6.2
- SRPK1 (SRSF protein kinase 1): biochemical pActivity 5.3
- STK17A (serine/threonine kinase 17a): biochemical pActivity 7.4
- STK3 (serine/threonine kinase 3): biochemical pActivity 6.2
- SYK (spleen associated tyrosine kinase): biochemical pActivity 7.2
- TAOK1 (TAO kinase 1): biochemical pActivity 6.6
- TYK2 (tyrosine kinase 2): biochemical pActivity 7.3
- TYRO3 (TYRO3 protein tyrosine kinase): biochemical pActivity 6.1
